Organism: Homo sapiens
Source: Human Phenotype Ontology gene annotations

Genes with this phenotype in their diseases (1):
- MBD4 (methyl-CpG binding domain 4, DNA glycosylase): tumor predisposition syndrome 2 (OMIM:619975, 1/4)

Phenotype: Juvenile type ovarian granulosa cell tumor
Juvenile granulosa cell ovarian tumor (JGCOT) is a rare sex cord stromal tumor, occurring most frequently in premenarchal girls or young women. In contrast to adult granulosa cell tumor, JGCOT has a high mitotic index and more aggressive tumor growth. Microscopically it is seen as diffuse and regularly distributed neoplastic cells with a wide cytoplasm and pleomorphic hyperchromatic nucleus. Follicle formation, in various sizes and shapes, is important in JGCOT. Call-Exner bodies are infrequently seen in JGCOT in contrast to the adult type.
Identifier: HP:0031919
Synonyms: Juvenile type ovarian granulosa cell tumour; Ovarian juvenile granulosa cell tumor; Ovarian juvenile granulosa cell tumour
Parent terms: is a Ovarian sex cord-stromal tumor
